# (S)-nitrendipine

Organism: Homo sapiens
Source: DrugCentral

Targets (4):
- CACNA1F (calcium voltage-gated channel subunit alpha1 F): gating inhibitor; pIC50 6; ion channel
- CACNA1C (calcium voltage-gated channel subunit alpha1 C): blocker; mechanism of action; ion channel
- KCNN4 (potassium calcium-activated channel subfamily N member 4): blocker; pIC50 7.6; ion channel
- CACNA1D (calcium voltage-gated channel subunit alpha1 D): gating inhibitor; mechanism of action; pIC50 8.4; ion channel
